Set: Cerebral palsy mixed
Species: Homo sapiens
Database: Enrichr library Rare Diseases AutoRIF Gene Lists
Set type: genes associated with a disease
Resource: https://amp.pharm.mssm.edu/geneshot/

Genes (41):
- PTGS2 (prostaglandin-endoperoxide synthase 2)
- SLC6A3 (solute carrier family 6 member 3)
- MCC (MCC regulator of Wnt signaling pathway)
- CD14 (CD14 molecule)
- GNS (glucosamine (N-acetyl)-6-sulfatase)
- ARSB (arylsulfatase B)
- GAD1 (glutamate decarboxylase 1)
- POLE (DNA polymerase epsilon, catalytic subunit)
- BID (BH3 interacting domain death agonist)
- PRKN (parkin RBR E3 ubiquitin protein ligase)
- CAMK4 (calcium/calmodulin dependent protein kinase IV)
- PALM (paralemmin)
- F2 (coagulation factor II, thrombin)
- CPVL (carboxypeptidase vitellogenic like)
- STS (steroid sulfatase)
- FES (FES proto-oncogene, tyrosine kinase)
- NUCLEOLIN (nucleolin multifunctional protein)
- TNF (tumor necrosis factor)
- SCD (stearoyl-CoA desaturase)
- UBB (ubiquitin B)
- MAPT (microtubule associated protein tau)
- GAN (gigaxonin)
- APP (amyloid beta precursor protein)
- RHO (rhodopsin)
- PSEN1 (presenilin 1)
- CBS (cystathionine beta-synthase)
- FGR (FGR proto-oncogene, Src family tyrosine kinase)
- CD4 (CD4 molecule)
- CA1 (carbonic anhydrase 1)
- INHA (inhibin subunit alpha)
- STAR (steroidogenic acute regulatory protein)
- GPI (glucose-6-phosphate isomerase)
- EDA (ectodysplasin A)
- PTS (6-pyruvoyltetrahydropterin synthase)
- EED (embryonic ectoderm development)
- ABR (ABR activator of RhoGEF and GTPase)
- TRIO (trio Rho guanine nucleotide exchange factor)
- BAD (BCL2 associated agonist of cell death)
- HBD (hemoglobin subunit delta)
- ECD (ecdysoneless cell cycle regulator)
- STAM (signal transducing adaptor molecule)
